# GOMF_RNA_ENDONUCLEASE_ACTIVITY

Organism: Mus musculus
Source: MSigDB 2026.2.Mm, GO molecular function

RNA endonuclease activity

Members (73):
Ago2, Ago3, Ago4, Ankzf1, Apex1, Cpsf3, Dbr1, Dicer1, Drosha, Ear14, Elac1, Elac2, Endog, Endou, Endov, Ern1, Ern2, Exog, Fastkd5, Fen1, Ints11, Khnyn, Lactb2, Las1l, Mblac1,
Mrpl44, Nob1, Nudt12, Nudt16, Nudt16l2, Nynrin, Piwil1, Piwil2, Pld6, Pop1, Pop4, Pop5, Pop7, Ppp1r8, Prorp, Rcl1, Rida, Rmrp, Rnase1, Rnase2b, Rnaseh1, Rnaseh2a, Rnasek, Rnaset2a, Rnaset2b,
Rpp14, Rpp21, Rpp25, Rpp30, Rpp38, Rpp40, Rpph1, Rprl2, Rprl3, Slfn14, Slfn8, Slfn9, Smg6, Snd1, Swt1, Tsen2, Tsen34, Tsnax, Ybey, Zc3h12a, Zc3h12b, Zc3h12c, Zc3h12d

Exact source: GO:0004521
